Prenatal Maternal Abnormality
Homo sapiens, Harmonizome dataset DisGeNET Gene-Disease Associations

Link: https://www.disgenet.org/browser/0/1/0/C4025690
Set type: disease
Association: gene-disease associations curated from genetic association studies
Measurement: genetic association by data aggregation from genome-wide association and other genetic association studies

Genes (22):
HADHA, ELN, MAT2A, PURA, FOXE3, TGFBR1, MFAP5, TGFBR2, PRKG1, FBN1, SMAD3, PAH, MYH11, KCNMA1, LOX, HADHB, ACTA2, TGFB3, CPT1A, TGFB2, MYLK, SLC35A2
